Organism: Homo sapiens
Source: Harmonizome dataset GO Biological Process Annotations 2015
Set type: biological process

Genes (5):
GIP WDR19 BARX1 WDPCP CDKN1C

Set: digestive system development
The process whose specific outcome is the progression of the digestive system over time, from its formation to the mature structure. The digestive system is the entire structure in which digestion takes place. Digestion is all of the physical, chemical, and biochemical processes carried out by multicellular organisms to break down ingested nutrients into components that may be easily absorbed and directed into metabolism. (Gene Ontology, GO_0055123)
Link: http://amigo.geneontology.org/amigo/term/GO:0055123
